Disease: Thumb deformity
Species: Homo sapiens
Database: DisGeNET, all sources
UMLS: C0575897
Class: Finding

Score 0.3 or more (2):
RPL5, RPL11

Score 0.1 to 0.3 (6):
- CREBBP (CREB binding lysine acetyltransferase)
- CTNNB1 (catenin beta 1)
- DHCR7 (7-dehydrocholesterol reductase)
- KMT2A (lysine methyltransferase 2A)
- PTPN11 (protein tyrosine phosphatase non-receptor type 11)
- KLHL7 (kelch like family member 7)
